# 18691415-Table5f

Organism: Homo sapiens
Source: Harmonizome dataset GeneSigDB Published Gene Signatures
Set type: PubMedID
Association: gene-PubMedID associations by PubMedID of publication reporting gene signature
Measurement: association by data aggregation

Genes (86):
- ABCC10 (ATP binding cassette subfamily C member 10)
- ANAPC11 (anaphase promoting complex subunit 11)
- AP2S1 (adaptor related protein complex 2 subunit sigma 1)
- APH1B (aph-1B gamma-secretase subunit)
- ASXL2 (ASXL transcriptional regulator 2)
- ATP11A (ATPase phospholipid transporting 11A)
- ATP5MC1 (ATP synthase membrane subunit c locus 1)
- BCL7C (BAF chromatin remodeling complex subunit BCL7C)
- BTN2A3P (butyrophilin subfamily 2 member A3, pseudogene)
- C19orf53 (chromosome 19 open reading frame 53)
- CABIN1 (calcineurin binding protein 1)
- CBLL1 (Cbl proto-oncogene like 1)
- CDC42EP4 (CDC42 effector protein 4)
- CDH4 (cadherin 4)
- CFLAR (CASP8 and FADD like apoptosis regulator)
- CIART (circadian associated repressor of transcription)
- CRYAA (crystallin alpha A)
- CUTA (cutA divalent cation tolerance homolog)
- DDX54 (DEAD-box helicase 54)
- DEFB119 (defensin beta 119)
- DISP3 (dispatched RND transporter family member 3)
- DLGAP3 (DLG associated protein 3)
- EFS (embryonal Fyn-associated substrate)
- ELOF1 (elongation factor 1)
- FAM124B (family with sequence similarity 124 member B)
- FKBP1A (FKBP prolyl isomerase 1A)
- FNDC3B (fibronectin type III domain containing 3B)
- FRS3 (fibroblast growth factor receptor substrate 3)
- GDF10 (growth differentiation factor 10)
- GDPD3 (glycerophosphodiester phosphodiesterase domain containing 3)
- GPR88 (G protein-coupled receptor 88)
- GSTO1 (glutathione S-transferase omega 1)
- HERC6 (HECT and RLD domain containing E3 ubiquitin protein ligase family member 6)
- HMCN1 (hemicentin 1)
- HPS6 (HPS6 biogenesis of lysosomal organelles complex 2 subunit 3)
- IGF2-AS (IGF2 antisense RNA)
- IGSF9B (immunoglobulin superfamily member 9B)
- INTS7 (integrator complex subunit 7)
- JARID2 (jumonji and AT-rich interaction domain containing 2)
- KCNG2 (potassium voltage-gated channel modifier subfamily G member 2)
- KRT32 (keratin 32)
- LBP (lipopolysaccharide binding protein)
- LFNG (LFNG O-fucosylpeptide 3-beta-N-acetylglucosaminyltransferase)
- LRP6 (LDL receptor related protein 6)
- LRRC8A (leucine rich repeat containing 8 VRAC subunit A)
- MTA1 (metastasis associated 1)
- MTCH2 (mitochondrial carrier 2)
- NFKB2 (nuclear factor kappa B subunit 2)
- NRIP2 (nuclear receptor interacting protein 2)
- NXPE4 (neurexophilin and PC-esterase domain family member 4)
- OTUB2 (OTU deubiquitinase, ubiquitin aldehyde binding 2)
- PGBD5 (piggyBac transposable element derived 5)
- PITPNM1 (phosphatidylinositol transfer protein membrane associated 1)
- PJA1 (praja ring finger ubiquitin ligase 1)
- PLEKHA5 (pleckstrin homology domain containing A5)
- PLXNB1 (plexin B1)
- PNPLA5 (patatin like domain 5, triacylglycerol lipase)
- POLR1E (RNA polymerase I subunit E)
- PPAN (peter pan homolog)
- RAB2B (RAB2B, member RAS oncogene family)
- RAB40B (RAB40B, member RAS oncogene family)
- RAD9A (RAD9 checkpoint clamp component A)
- RBPMS (RNA binding protein, mRNA processing factor)
- RPP21 (ribonuclease P subunit p21)
- RPS23 (ribosomal protein S23)
- RPS6KB2 (ribosomal protein S6 kinase B2)
- SCO1 (synthesis of cytochrome C oxidase 1)
- SEMA6C (semaphorin 6C)
- SERF2 (small EDRK-rich factor 2)
- SLC12A7 (solute carrier family 12 member 7)
- SLC29A2 (solute carrier family 29 member 2)
- SNRPB (small nuclear ribonucleoprotein polypeptides B and B1)
- SPINK1 (serine peptidase inhibitor Kazal type 1)
- SPRR1B (small proline rich protein 1B)
- SUPT3H (SPT3 homolog, SAGA and STAGA complex component)
- TBC1D31 (TBC1 domain family member 31)
- TCP10L (t-complex 10 like)
- TMEM255A (transmembrane protein 255A)
- TRIM47 (tripartite motif containing 47)
- TSEN34 (tRNA splicing endonuclease subunit 34)
- TUB (TUB bipartite transcription factor)
- TUSC2 (tumor suppressor 2, mitochondrial calcium regulator)
- WDR83OS (WD repeat domain 83 opposite strand)
- YIF1A (Yip1 interacting factor homolog A, membrane trafficking protein)
- YIPF3 (Yip1 domain family member 3)
- ZMIZ2 (zinc finger MIZ-type containing 2)

Study: PMID:18691415
Link: http://genesigdb.org/genesigdb/signaturedetail.jsp?signatureId=18691415-Table5f
